ST8SIA4 (Homo sapiens): relations recorded in MSigDB transcription factor motif sets

ST8SIA4 has its expression controlled by E4F1; EBF2; REPIN1; SP1; SP3; SPI1.